Organism: Homo sapiens
Source: Human Phenotype Ontology gene annotations (part 1 of 2)

Genes with this phenotype in their diseases (414):
- ABCC9: Cantú syndrome (ORPHA:1517, frequent); hypertrichotic osteochondrodysplasia Cantu type (OMIM:239850)
- ACAN: spondyloepimetaphyseal dysplasia, aggrecan type (OMIM:612813, 3/3); Spondyloepimetaphyseal dysplasia, aggrecan type (ORPHA:171866, very frequent)
- ACTA1 (actin alpha 1, skeletal muscle): Typical nemaline myopathy (ORPHA:171436, occasional)
- ACTB: Baraitser-Winter syndrome 1 (OMIM:243310); Baraitser-Winter cerebrofrontofacial syndrome (ORPHA:2995, frequent)
- ACTG1: Baraitser-winter syndrome 2 (OMIM:614583, occasional); Baraitser-Winter cerebrofrontofacial syndrome (ORPHA:2995, frequent)
- ADA2: Diamond-Blackfan anemia (ORPHA:124, occasional)
- ADAT3: Intellectual disability-strabismus syndrome (ORPHA:363528, occasional)
- AEBP1 (AE binding protein 1): Ehlers-Danlos syndrome, classic-like, 2 (OMIM:618000)
- AFF3: KINSSHIP syndrome (OMIM:619297, 2/18)
- AHDC1: AHDC1-related intellectual disability - obstructive sleep apnea - mild dysmorphism syndrome (OMIM:615829, 1/4)
- AIFM1: spondyloepimetaphyseal dysplasia, Bieganski type (OMIM:300232)
- ALDOA: glycogen storage disease due to aldolase A deficiency (OMIM:611881)
- ALG8: ALG8-congenital disorder of glycosylation (OMIM:608104, 1/3)
- ALG9: ALG9-CDG (ORPHA:79328, occasional); ALG9-congenital disorder of glycosylation (OMIM:608776, 1/4); Gillessen-Kaesbach-Nishimura syndrome (OMIM:263210, 9/9)
- AMMECR1: midface hypoplasia, hearing impairment, elliptocytosis, and nephrocalcinosis (OMIM:300990, 2/2)
- ANKRD11: KBG syndrome (OMIM:148050, 2/7); KBG syndrome (ORPHA:2332, frequent)
- ANTXR2: Infantile systemic hyalinosis (ORPHA:2176, very frequent)
- APC: 5q22 microdeletion syndrome (ORPHA:261584, occasional)
- ARL6: Bardet-Biedl syndrome (ORPHA:110, occasional)
- ARVCF (ARVCF delta catenin family member): 22q11.2 deletion syndrome (ORPHA:567, frequent)
- ASCC3: intellectual developmental disorder, autosomal recessive 81 (OMIM:620700, 1/11)
- ATP6V1B2: Zimmermann-Laband syndrome 2 (OMIM:616455, 1/2); Zimmermann-Laband syndrome (ORPHA:3473, occasional)
- ATRX: intellectual disability-hypotonic facies syndrome, X-linked, 1 (OMIM:309580)
- B3GALT6: spondyloepimetaphyseal dysplasia with joint laxity, type 1, with or without fractures (OMIM:271640)
- B3GAT3: Larsen-like syndrome, B3GAT3 type (OMIM:245600)
- B3GLCT: Peters plus syndrome (OMIM:261540); Peters plus syndrome (ORPHA:709, very frequent)
- BAP1: Kury-Isidor syndrome (OMIM:619762, 1/11)
- BBIP1: Bardet-Biedl syndrome (ORPHA:110, occasional)
- BBS1 (Bardet-Biedl syndrome 1): Bardet-Biedl syndrome (ORPHA:110, occasional)
- BBS10 (Bardet-Biedl syndrome 10): Bardet-Biedl syndrome (ORPHA:110, occasional)
- BBS12: Bardet-Biedl syndrome (ORPHA:110, occasional)
- BBS2: Bardet-Biedl syndrome (ORPHA:110, occasional); Bardet-Biedl syndrome 2 (OMIM:615981, 2/3)
- BBS4: Bardet-Biedl syndrome (ORPHA:110, occasional)
- BBS5: Bardet-Biedl syndrome (ORPHA:110, occasional)
- BBS7 (Bardet-Biedl syndrome 7): Bardet-Biedl syndrome (ORPHA:110, occasional)
- BBS9: Bardet-Biedl syndrome (ORPHA:110, occasional)
- BMPER: Diaphanospondylodysostosis (ORPHA:66637, very frequent); diaphanospondylodysostosis (OMIM:608022)
- BPTF: 17q24.2 microdeletion syndrome (ORPHA:529962, frequent)
- BRAF: LEOPARD syndrome 3 (OMIM:613707, 1/1); Noonan syndrome 7 (OMIM:613706, 2/5); cardiofaciocutaneous syndrome 1 (OMIM:115150, 11/17); 2 more
- BRD4 (bromodomain containing 4): Cornelia de Lange syndrome (ORPHA:199, very frequent)
- BRF1: cerebellar-facial-dental syndrome (OMIM:616202, 6/6); Cerebellar-facial-dental syndrome (ORPHA:444072, occasional)
- BRPF1: Distal deletion 3p syndrome (ORPHA:1620, occasional)
- BUB1B: mosaic variegated aneuploidy syndrome 1 (OMIM:257300)
- C2CD3: Orofaciodigital syndrome type 14 (ORPHA:434179, frequent)
- CACHD1: Davis-Wells syndrome (OMIM:621566, 1/6)
- CANT1 (calcium activated nucleotidase 1): Desbuquois dysplasia 1 (OMIM:251450, 6/7); Desbuquois syndrome (ORPHA:1425, very frequent)
- CBL: CBL-related disorder (OMIM:613563, 1/3)
- CCDC22: 3C syndrome (ORPHA:7, occasional)
- CCDC8: 3M syndrome (ORPHA:2616, very frequent); 3M syndrome 3 (OMIM:614205, 3/6)
- CD96: C syndrome (ORPHA:1308, very frequent)
- CDH11: Branchioskeletogenital syndrome (ORPHA:1299, very frequent)
- CDK5: lissencephaly 7 with cerebellar hypoplasia (OMIM:616342)
- CEP19: Bardet-Biedl syndrome (ORPHA:110, occasional)
- CEP290: Bardet-Biedl syndrome (ORPHA:110, occasional)
- CEP55 (centrosomal protein 55): multinucleated neurons-anhydramnios-renal dysplasia-cerebellar hypoplasia-hydranencephaly syndrome (OMIM:236500)
- CFAP418: Bardet-Biedl syndrome (ORPHA:110, occasional)
- CFL2: Typical nemaline myopathy (ORPHA:171436, occasional)
- CHN1: Duane retraction syndrome (ORPHA:233, occasional)
- CHRNG: autosomal recessive multiple pterygium syndrome (OMIM:265000, 2/3)
- CHST3: spondyloepiphyseal dysplasia with congenital joint dislocations (OMIM:143095); Larsen-like syndrome, B3GAT3 type (OMIM:245600)
- CLDN11: leukodystrophy, hypomyelinating, 22 (OMIM:619328, 1/3)
- CLP1: pontocerebellar hypoplasia type 10 (OMIM:615803, 1/2)
- COG1: COG1-congenital disorder of glycosylation (OMIM:611209, 2/2); COG1-CDG (ORPHA:263508, frequent)
- COG5: COG5-CDG (ORPHA:263487, occasional)
- COG7: COG7-CDG (ORPHA:79333, occasional); COG7-congenital disorder of glycosylation (OMIM:608779, 5/5)
- COG8: COG8-congenital disorder of glycosylation (OMIM:611182, 1/3)
- COL11A1 (collagen type XI alpha 1 chain): fibrochondrogenesis 1 (OMIM:228520); Fibrochondrogenesis (ORPHA:2021, very frequent)
- COL11A2: Fibrochondrogenesis (ORPHA:2021, very frequent); Autosomal recessive otospondylomegaepiphyseal dysplasia (ORPHA:1427, occasional)
- COL12A1: Ullrich congenital muscular dystrophy (ORPHA:75840, frequent)
- COL2A1: Kniest dysplasia (ORPHA:485, occasional); Spondyloepiphyseal dysplasia congenita (ORPHA:94068, frequent); Kniest dysplasia (OMIM:156550); 4 more
- COL6A1: Ullrich congenital muscular dystrophy (ORPHA:75840, frequent)
- COL6A2: Ullrich congenital muscular dystrophy 1B (OMIM:620727, 1/7); Ullrich congenital muscular dystrophy (ORPHA:75840, frequent)
- COL6A3: Ullrich congenital muscular dystrophy (ORPHA:75840, frequent)
- COMT: 22q11.2 deletion syndrome (ORPHA:567, frequent)
- CRLF1: Cold-induced sweating syndrome 1 (OMIM:272430)
- CSGALNACT1 (chondroitin sulfate N-acetylgalactosaminyltransferase 1): Desbuquois syndrome (ORPHA:1425, very frequent)
- CTNND2: Monosomy 5p syndrome (ORPHA:281, frequent)
- CUL4B: X-linked intellectual disability, Cabezas type (ORPHA:85293, very frequent)
- CUL7: 3M syndrome (ORPHA:2616, very frequent); 3M syndrome 1 (OMIM:273750, 2/2)
- DCC: Horizontal gaze palsy with progressive scoliosis (ORPHA:2744, frequent)
- DDR2: spondyloepimetaphyseal dysplasia-short limb-abnormal calcification syndrome (OMIM:271665, 9/22)
- DDRGK1: spondyloepimetaphyseal dysplasia, Shohat type (OMIM:602557, 7/7); Spondyloepimetaphyseal dysplasia, Shohat type (ORPHA:93352, occasional)
- DDX3X: Toriello-Carey syndrome (ORPHA:3338, frequent)
- DHCR24: desmosterolosis (OMIM:602398, 2/7)
- DHCR7: Smith-Lemli-Opitz syndrome (ORPHA:818, frequent)
- DLK1: Kagami-Ogata syndrome due to paternal uniparental disomy of chromosome 14 (ORPHA:96334, frequent)
- DLL3: spondylocostal dysostosis 1, autosomal recessive (OMIM:277300, 14/15); Autosomal recessive spondylocostal dysostosis (ORPHA:2311, very frequent)
- DMRT2: spondylocostal dysostosis 7 (OMIM:621523, 1/1)
- DOK7: fetal akinesia deformation sequence 3 (OMIM:618389)
- DONSON: Meier-Gorlin syndrome 10 (OMIM:621528, 1/1); microcephaly-micromelia syndrome (OMIM:251230)
- DPYD: Dihydropyrimidine dehydrogenase deficiency (ORPHA:1675, occasional)
- DPYSL5: 3C syndrome (ORPHA:7, occasional)
- DVL1: autosomal dominant Robinow syndrome 2 (OMIM:616331, 3/11); autosomal dominant Robinow syndrome 1 (OMIM:180700); Autosomal dominant Robinow syndrome (ORPHA:3107, occasional)
- DVL3: Autosomal dominant Robinow syndrome (ORPHA:3107, occasional); autosomal dominant Robinow syndrome 3 (OMIM:616894, 1/4)
- DYM: Dyggve-Melchior-Clausen disease (ORPHA:239, frequent); Smith-McCort dysplasia 1 (OMIM:607326, 1/1); Dyggve-Melchior-Clausen disease (OMIM:223800, 16/17)
- EBP: X-linked chondrodysplasia punctata 2 (OMIM:302960)
- ECEL1: distal arthrogryposis type 5D (OMIM:615065, 10/10)
- EFNB1: craniofrontonasal syndrome (OMIM:304110)
- EMD: X-linked Emery-Dreifuss muscular dystrophy (ORPHA:98863, frequent)
- ERCC1: COFS syndrome (ORPHA:1466, frequent)
- ERCC2: COFS syndrome (ORPHA:1466, frequent)
- ERCC5: COFS syndrome (ORPHA:1466, frequent)
- ERCC6: COFS syndrome (ORPHA:1466, frequent)
- ERMARD: 6q terminal deletion syndrome (ORPHA:75857, occasional)
- ESCO2: Roberts syndrome (ORPHA:3103, occasional); Roberts-SC phocomelia syndrome (OMIM:268300)
- EXOC6B: spondyloepimetaphyseal dysplasia with joint laxity, type 3 (OMIM:618395)
- EXOSC9 (exosome component 9): pontocerebellar hypoplasia, type 1D (OMIM:618065)
- FAAP100: Fanconi anemia complementation group X (OMIM:621258, 2/3)
- FAM20C: Osteosclerotic bone dysplasia (ORPHA:1832, very frequent); lethal osteosclerotic bone dysplasia (OMIM:259775)
- FANCB: Fanconi anemia complementation group B (OMIM:300514, 2/6)
- FANCI: Fanconi anemia complementation group I (OMIM:609053, 1/1)
- FANCL: Fanconi anemia complementation group L (OMIM:614083, occasional)
- FASTKD5: (OMIM:621431, 1/3)
- FBN2: congenital contractural arachnodactyly (OMIM:121050)
- FGD1: Aarskog-Scott syndrome (ORPHA:915, occasional); Aarskog-Scott syndrome, X-linked (OMIM:305400, 11/11)
- FGFR1: osteoglophonic dysplasia (OMIM:166250, 2/5)
- FGFR3: thanatophoric dysplasia type 1 (OMIM:187600, 1/1)
- FHL1: reducing body myopathy 1B (OMIM:300718); X-linked myopathy with postural muscle atrophy (OMIM:300696, 9/9); X-linked Emery-Dreifuss muscular dystrophy (ORPHA:98863, frequent)
- FILIP1: neuromuscular disorder, congenital, with dysmorphic facies (OMIM:620775, 1/5)
- FLI1: Jacobsen syndrome (ORPHA:2308, frequent)
- FLNA: otopalatodigital syndrome type 2 (OMIM:304120, 1/1)
- FLNB: spondylocarpotarsal synostosis syndrome (OMIM:272460); Spondylocarpotarsal synostosis (ORPHA:3275, occasional); atelosteogenesis type III (OMIM:108721); 1 more
- FLVCR1 (FLVCR choline and heme transporter 1): neurodevelopmental disorder with microcephaly, absent speech, and hypotonia (OMIM:621060, 1/1)
- FN1: Spondylometaphyseal dysplasia, 'corner fracture' type (ORPHA:93315, very rare)
- FREM2: Fraser syndrome 2 (OMIM:617666, 1/4)
- FTO: lethal polymalformative syndrome, Boissel type (OMIM:612938, 7/7)
- FZD2: Autosomal dominant Robinow syndrome (ORPHA:3107, occasional)
- GABRA3: epilepsy, X-linked 2, with or without impaired intellectual development and dysmorphic features (OMIM:301091, 2/15)
- GALNS: mucopolysaccharidosis type 4A (OMIM:253000, 1/1)
- GATA1: Diamond-Blackfan anemia (ORPHA:124, occasional)
- GATA4: 8p23.1 microdeletion syndrome (ORPHA:251071, frequent)
- GDF3: Isolated Klippel-Feil syndrome (ORPHA:2345, very frequent)
- GDF6: Klippel-Feil syndrome 1, autosomal dominant (OMIM:118100, very frequent); Isolated Klippel-Feil syndrome (ORPHA:2345, very frequent)
- GJA5: chromosome 1q21.1 deletion syndrome (OMIM:612474, 2/21)
- GJA8: chromosome 1q21.1 deletion syndrome (OMIM:612474, 2/21)
- GLB1: GM1 gangliosidosis type 1 (OMIM:230500)
- GLE1 (GLE1 RNA export mediator): lethal arthrogryposis-anterior horn cell disease syndrome (OMIM:611890); Lethal congenital contracture syndrome type 1 (ORPHA:1486, frequent)
- GLI2: holoprosencephaly 9 (OMIM:610829, 1/4)
- GNAS: Pseudohypoparathyroidism type 1A (ORPHA:79443, frequent); Pseudohypoparathyroidism type 1C (ORPHA:79444, frequent); Pseudohypoparathyroidism type 1B (ORPHA:94089, frequent); 3 more
- GNPNAT1: rhizomelic dysplasia, Ain-Naz type (OMIM:619598, 1/1)
- GNPTAB: Mucolipidosis type III alpha/beta (ORPHA:423461, frequent)
- GNPTG: GNPTG-mucolipidosis (OMIM:252605, 3/3)
- GNS: mucopolysaccharidosis type 3D (OMIM:252940, 2/3)
- GP1BB: 22q11.2 deletion syndrome (ORPHA:567, frequent)
- GPC3: Simpson-Golabi-Behmel syndrome (ORPHA:373, frequent)
- GPC4: Simpson-Golabi-Behmel syndrome (ORPHA:373, frequent)
- GPC6: autosomal recessive omodysplasia (OMIM:258315)
- GPKOW: Lethal intrauterine growth restriction-cortical malformation-congenital contractures syndrome (ORPHA:2570, frequent)
- GPX4: spondylometaphyseal dysplasia, Sedaghatian type (OMIM:250220)
- GUSB: Mucopolysaccharidosis type 7 (ORPHA:584, occasional); mucopolysaccharidosis type 7 (OMIM:253220, 22/28)
- H4C5: Tessadori-Van Haaften neurodevelopmental syndrome 3 (OMIM:619950, 1/17)
- HBA1: Alpha-thalassemia-intellectual disability syndrome linked to chromosome 16 (ORPHA:98791, frequent)
- HBA2: Alpha-thalassemia-intellectual disability syndrome linked to chromosome 16 (ORPHA:98791, frequent)
- HDAC4: 2q37 microdeletion syndrome (ORPHA:1001, occasional)
- HDAC8: Cornelia de Lange syndrome 5 (OMIM:300882); Cornelia de Lange syndrome (ORPHA:199, very frequent)
- HEATR3: Diamond-Blackfan anemia (ORPHA:124, occasional)
- HECTD4: neurodevelopmental disorder with seizures, spasticity, and complete or partial agenesis of the corpus callosum (OMIM:620250, 1/7)
- HES7: spondylocostal dysostosis 4, autosomal recessive (OMIM:613686, 1/2); Autosomal recessive spondylocostal dysostosis (ORPHA:2311, very frequent)
- HESX1: Hypothyroidism due to deficient transcription factors involved in pituitary development or function (ORPHA:226307, occasional)
- HIRA: 22q11.2 deletion syndrome (ORPHA:567, frequent)
- HNF1B: Mayer-Rokitansky-Küster-Hauser syndrome type 2 (ORPHA:2578, very frequent)
- HNRNPR: neurodevelopmental disorder with dysmorphic facies and skeletal and brain abnormalities (OMIM:620073, 2/4)
- HPDL: neurodevelopmental disorder with progressive spasticity and brain white matter abnormalities (OMIM:619026, 1/12)
- HRAS (HRas proto-oncogene, GTPase): Costello syndrome (ORPHA:3071, very frequent); Costello syndrome (OMIM:218040)
- HS2ST1: neurofacioskeletal syndrome with or without renal agenesis (OMIM:619194, 1/4)
- HSPA9: even-plus syndrome (OMIM:616854)
- HSPG2: Dyssegmental dysplasia, Silverman-Handmaker type (ORPHA:1865, frequent); Schwartz-Jampel syndrome type 1 (OMIM:255800); Schwartz-Jampel syndrome (ORPHA:800, frequent)
- HYAL2: Muggenthaler-Chowdhury-Chioza syndrome (OMIM:621063, 2/2)
- IDH1: Metaphyseal chondromatosis with D-2-hydroxyglutaric aciduria (ORPHA:99646, occasional)
- IDS: mucopolysaccharidosis type 2 (OMIM:309900)
- IDUA: Hurler syndrome (OMIM:607014); Scheie syndrome (OMIM:607016); Hurler syndrome (ORPHA:93473, very frequent)
- IFT140: short-rib thoracic dysplasia 9 with or without polydactyly (OMIM:266920, 1/1); Cranioectodermal dysplasia 5 (OMIM:621180, 1/1)
- IFT172: Bardet-Biedl syndrome (ORPHA:110, occasional)
- IFT27: Bardet-Biedl syndrome (ORPHA:110, occasional)
- IFT74 (intraflagellar transport 74): Bardet-Biedl syndrome (ORPHA:110, occasional)
- IGBP1: Corpus callosum agenesis-intellectual disability-coloboma-micrognathia syndrome (ORPHA:52055, very frequent); corpus callosum, agenesis of, with impaired intellectual development, ocular coloboma, and micrognathia (OMIM:300472, 2/2)
- IL6ST: immunodeficiency 94 with autoinflammation and dysmorphic facies (OMIM:619750, 1/1)
- INPPL1: opsismodysplasia (OMIM:258480); Schneckenbecken dysplasia (ORPHA:3144, very frequent)
- INTS1: neurodevelopmental disorder with cataracts, poor growth, and dysmorphic facies (OMIM:618571, 2/5)
- INTU: short-rib thoracic dysplasia 20 with polydactyly (OMIM:617925, 2/2); orofaciodigital syndrome 17 (OMIM:617926, 1/1)
- JMJD1C: 22q11.2 deletion syndrome (ORPHA:567, frequent)
- KCNH1: Zimmermann-Laband syndrome (ORPHA:3473, occasional)
- KCNJ8: Cantú syndrome (ORPHA:1517, frequent)
- KCNN3 (potassium calcium-activated channel subfamily N member 3): Zimmermann-Laband syndrome (ORPHA:3473, occasional)
- KIAA0586: short-rib thoracic dysplasia 14 with polydactyly (OMIM:616546, 1/8)
- KIF26A: cortical dysplasia, complex, with other brain malformations 11 (OMIM:620156, 1/4)
- KIF7: Macrocephaly with Multiple Epiphyseal Dysplasia and Distinctive Facies (OMIM:607131, 5/5)
- KIFBP: Goldberg-Shprintzen syndrome (OMIM:609460)
- KLHL41: Typical nemaline myopathy (ORPHA:171436, occasional)
- KNSTRN (kinetochore localized astrin (SPAG5) binding protein): Roifman-Chitayat Syndrome (OMIM:613328)
- KRAS: oculoectodermal syndrome (OMIM:600268); cardiofaciocutaneous syndrome 1 (OMIM:115150, 11/17); Cardiofaciocutaneous syndrome (ORPHA:1340, frequent); 1 more
- LAMA5: bent bone dysplasia syndrome 2 (OMIM:620076, 3/3)
- LFNG: Autosomal recessive spondylocostal dysostosis (ORPHA:2311, very frequent)
- LHX3: Non-acquired combined pituitary hormone deficiency-sensorineural hearing loss-spine abnormalities syndrome (ORPHA:231720, very frequent); Hypothyroidism due to deficient transcription factors involved in pituitary development or function (ORPHA:226307, occasional); non-acquired combined pituitary hormone deficiency with spine abnormalities (OMIM:221750)
- LHX4: Hypothyroidism due to deficient transcription factors involved in pituitary development or function (ORPHA:226307, occasional)
- LIFR: Stüve-Wiedemann syndrome 1 (OMIM:601559)
- LMOD3: Typical nemaline myopathy (ORPHA:171436, occasional)
- LMX1B (LIM homeobox transcription factor 1 beta): 9q33.3q34.11 microdeletion syndrome (ORPHA:495818, occasional)
- LZTFL1: Bardet-Biedl syndrome (ORPHA:110, occasional)
- LZTR1: Noonan syndrome 10 (OMIM:616564, 4/9); Noonan syndrome 2 (OMIM:605275, 12/27)
- MAB21L1: Cerebello-oculo-facio-genital syndrome (ORPHA:495875, occasional)
- MADD: deeah syndrome (OMIM:619004, 2/12)
- MAFB: Duane retraction syndrome (ORPHA:233, occasional)
- MAN1B1: MAN1B1-CDG (ORPHA:397941, occasional); Rafiq syndrome (OMIM:614202, 2/8)
- MAN2B1: Alpha-mannosidosis, infantile form (ORPHA:309282, occasional)
- MAP2K1: cardiofaciocutaneous syndrome 3 (OMIM:615279); cardiofaciocutaneous syndrome 1 (OMIM:115150, 11/17); Cardiofaciocutaneous syndrome (ORPHA:1340, frequent); 1 more
- MAP2K2: cardiofaciocutaneous syndrome 1 (OMIM:115150, 11/17); Cardiofaciocutaneous syndrome (ORPHA:1340, frequent)
- MAPK1: Noonan syndrome 13 (OMIM:619087, 4/7)
- MAPRE2: skin creases, congenital symmetric circumferential, 2 (OMIM:616734, 1/4)
- MAU2: Cornelia de Lange syndrome (ORPHA:199, very frequent)
- MECP2: X-linked intellectual disability-psychosis-macroorchidism syndrome (OMIM:300055)
- MED12: FG syndrome 1 (OMIM:305450)
- MED13L: Developmental delay-facial dysmorphism syndrome due to MED13L deficiency (ORPHA:369891, occasional); cardiac anomalies - developmental delay - facial dysmorphism syndrome (OMIM:616789)

Phenotype: Short neck
Diminished length of the neck.
Identifier: HP:0000470
Synonyms: Decreased length of neck
Parent terms: is a Abnormality of the cervical spine; is a Abnormal neck morphology
